Wnt signaling pathway, calcium modulating pathway (GO:0007223)
Homo sapiens, miEAA, GO Annotations indirect mature

microRNAs (111):
- hsa-let-7c-3p
- hsa-let-7f-5p
- hsa-miR-101-3p
- hsa-miR-1250-3p
- hsa-miR-1253
- hsa-miR-125b-5p
- hsa-miR-1277-5p
- hsa-miR-1285-5p
- hsa-miR-1304-3p
- hsa-miR-135a-3p
- hsa-miR-153-5p
- hsa-miR-154-3p
- hsa-miR-154-5p
- hsa-miR-155-5p
- hsa-miR-16-5p
- hsa-miR-181a-5p
- hsa-miR-181b-5p
- hsa-miR-181c-5p
- hsa-miR-1827
- hsa-miR-183-3p
- hsa-miR-186-5p
- hsa-miR-190a-3p
- hsa-miR-1910-3p
- hsa-miR-192-5p
- hsa-miR-199a-5p
- hsa-miR-199b-5p
- hsa-miR-20b-3p
- hsa-miR-21-5p
- hsa-miR-2114-5p
- hsa-miR-215-5p
- hsa-miR-216a-5p
- hsa-miR-218-5p
- hsa-miR-23a-3p
- hsa-miR-24-3p
- hsa-miR-2467-3p
- hsa-miR-26a-5p
- hsa-miR-26b-5p
- hsa-miR-27a-3p
- hsa-miR-27b-3p
- hsa-miR-29c-3p
- hsa-miR-30a-5p
- hsa-miR-3120-3p
- hsa-miR-3121-3p
- hsa-miR-3158-3p
- hsa-miR-33a-3p
- hsa-miR-3612
- hsa-miR-3622b-5p
- hsa-miR-3664-3p
- hsa-miR-3682-5p
- hsa-miR-374a-5p
- hsa-miR-375-3p
- hsa-miR-377-5p
- hsa-miR-3924
- hsa-miR-409-3p
- hsa-miR-4257
- hsa-miR-4267
- hsa-miR-4268
- hsa-miR-4307
- hsa-miR-4427
- hsa-miR-4433a-3p
- hsa-miR-4446-3p
- hsa-miR-4452
- hsa-miR-455-3p
- hsa-miR-4635
- hsa-miR-4680-3p
- hsa-miR-4695-5p
- hsa-miR-4762-3p
- hsa-miR-4768-3p
- hsa-miR-487b-3p
- hsa-miR-493-3p
- hsa-miR-5011-5p
- hsa-miR-5088-5p
- hsa-miR-513a-5p
- hsa-miR-516a-3p
- hsa-miR-5187-3p
- hsa-miR-526b-5p
- hsa-miR-545-3p
- hsa-miR-548c-3p
- hsa-miR-5580-3p
- hsa-miR-5588-3p
- hsa-miR-5692a
- hsa-miR-5696
- hsa-miR-574-5p
- hsa-miR-578
- hsa-miR-579-3p
- hsa-miR-6083
- hsa-miR-6086
- hsa-miR-624-3p
- hsa-miR-6499-3p
- hsa-miR-650
- hsa-miR-6511a-5p
- hsa-miR-6516-5p
- hsa-miR-664b-3p
- hsa-miR-665
- hsa-miR-6736-3p
- hsa-miR-6741-3p
- hsa-miR-6770-5p
- hsa-miR-6800-5p
- hsa-miR-6802-5p
- hsa-miR-6804-3p
- hsa-miR-6807-5p
- hsa-miR-6815-5p
- hsa-miR-6818-5p
- hsa-miR-6822-3p
- hsa-miR-6840-3p
- hsa-miR-6865-5p
- hsa-miR-6867-5p
- hsa-miR-7977
- hsa-miR-92a-3p
- hsa-miR-92b-3p
- hsa-miR-944
